# 3alpha,7alpha,12alpha-trihydroxy-5beta-cholest-24-enoyl-CoA hydratase activity

Organism: Macaca mulatta
Source: Gene Ontology annotations
Aspect: molecular function
Evidence codes: IEA electronic annotation

Catalysis of the reaction: (24R,25R)-3alpha,7alpha,12alpha,24-tetrahydroxy-5beta-cholestanoyl-CoA = (24E)-3alpha,7alpha,12alpha-trihydroxy-5beta-cholest-24-enoyl-CoA + H2O.

Genes annotated directly (1):
- HSD17B4 (hydroxysteroid 17-beta dehydrogenase 4): enables, IEA

Identifier: GO:0033989
Parent terms: is a hydro-lyase activity
